MP:0001299 abnormal eye distance/ position
Mus musculus, Enrichr library MGI Mammalian Phenotype 2017

Set type: genes associated with a phenotype

Genes (10):
- Ptpn11 (protein tyrosine phosphatase, non-receptor type 11)
- Pitx2 (paired-like homeodomain transcription factor 2)
- Zic2 (zinc finger protein of the cerebellum 2)
- Hesx1 (homeobox gene expressed in ES cells)
- Itgb1 (integrin beta 1 (fibronectin receptor beta))
- Hectd1 (HECT domain E3 ubiquitin protein ligase 1)
- Pitx3 (paired-like homeodomain transcription factor 3)
- Dst (dystonin)
- Disp1 (dispatched RND transporter family member 1)
- Cisd2 (CDGSH iron sulfur domain 2)
